Organism: Homo sapiens
Source: Orphanet rare diseases and associated genes

Associated genes (2):
- CYP24A1 (cytochrome P450 family 24 subfamily A member 1): disease-causing germline mutation(s) (loss of function), PMID:21675912
- SLC34A1 (solute carrier family 34 member 1): disease-causing germline mutation(s) (loss of function), PMID:26047794

Disease: Autosomal recessive infantile hypercalcemia
A rare, genetic, phosphocalcic metabolism disorder characterized by early-onset hypercalcemia, hypophosphatemia, hypercalciuria, decreased intact parathyroid hormone serum levels and medullary nephrocalcinosis, typically manifesting with failure to thrive, hypotonia, vomiting, constipation and/or polyuria.
Identifier: ORPHA:300547
Parent terms: is a Nephropathy secondary to a storage or other metabolic disease; is a Rare genetic parathyroid disease and phosphocalcic metabolism disorder; is a Rare parathyroid disease and phosphocalcic metabolism anomaly; is a Rare disorder potentially indicated for kidney transplant
